# MP:0000417 short hair

Organism: Mus musculus
Source: Enrichr library MGI Mammalian Phenotype 2017
Set type: genes associated with a phenotype

Genes (12):
Edaradd, Barx2, C8ORF44-SGK3, Inhba, Zdhhc21, Prss8, Dsg4, Nsdhl, CTSV, Scd1, Eda, Hr
